Organism: Homo sapiens
Source: miEAA, NPInter precursor

microRNAs (7):
- hsa-mir-222
- hsa-mir-122
- hsa-mir-107
- hsa-mir-29c
- hsa-mir-421
- hsa-mir-32
- hsa-mir-6838

microRNA set: GNB2L1
